Cell type: Red blood cell (erythrocyte), Plasma
Species: Homo sapiens
Database: CellMarker 2.0
Cell Ontology: CL:0000232
Papers: A flow cytometric method for characterization of circulating cell-derived microparticles in plasma. Journal of extracellular vesicles 2014 (PMID 24511371)
Tissue: Plasma
Condition: normal

Marker genes (1):
- GYPA (glycophorin A (MNS blood group)): reported as CD235a; experiment (PMID 24511371)
